Disease: paranasal sinus benign neoplasm
Species: Homo sapiens
Database: Rat Genome Database disease ontology annotations
Identifier: DOID:1350
Parent terms: is a respiratory system benign neoplasm; is a Paranasal Sinus Neoplasms
Evidence codes: IAGP association of genotype and phenotype; IEP expression pattern

Genes annotated directly (3):
- ANXA1 (annexin A1): IEP PMID:20970165
- ANXA2 (annexin A2): disease progression, IEP PMID:20970165
- TP53 (tumor protein p53): IAGP PMID:22575263 | treatment, IAGP PMID:23369851
